GO term: isoprenoid biosynthetic process
Species: Macaca mulatta
Database: Gene Ontology annotations
Description: The chemical reactions and pathways resulting in the formation of an isoprenoid compound, isoprene (2-methylbuta-1,3-diene) or compounds containing or derived from linked isoprene (3-methyl-2-butenylene) residues.
Identifier: GO:0008299
Synonyms: isoprenoid anabolism; isoprenoid biosynthesis; isoprenoid formation; isoprenoid synthesis
Parent terms: is a isoprenoid metabolic process; is a lipid biosynthetic process
Child terms with annotated genes: isopentenyl diphosphate biosynthetic process (6); polyprenol biosynthetic process (1); terpenoid biosynthetic process (19)
Aspect: biological process
Evidence codes: IBA biological aspect of ancestor; IEA electronic annotation

Genes annotated directly (4):
- GGPS1 (geranylgeranyl diphosphate synthase 1): involved in, IBA; IEA
- HMGCR (3-hydroxy-3-methylglutaryl-CoA reductase): involved in, IBA; IEA
- PDSS1 (decaprenyl diphosphate synthase subunit 1): involved in, IEA; IBA
- PDSS2 (decaprenyl diphosphate synthase subunit 2): involved in, IEA; IBA

Genes annotated directly: involved in, IEA (9):
- HMGCS2 (3-hydroxy-3-methylglutaryl-CoA synthase 2)
- MVK (mevalonate kinase)
- IDI1 (isopentenyl-diphosphate delta isomerase 1)
- MVD (mevalonate diphosphate decarboxylase)
- FDPS (farnesyl diphosphate synthase)
- COQ2 (coenzyme Q2, polyprenyltransferase)
- HMGCS1 (3-hydroxy-3-methylglutaryl-CoA synthase 1)
- CRPPA (CDP-L-ribitol pyrophosphorylase A)
- A0A1D5QBT1

Further genes annotated to more specific terms (12):
ALDH1A1, DHRS9, DPM2, ALDH1A3, DPM1, RBP1, DHRS3, ALDH1A2, LSS, DHDDS, PMVK, RPE65
